Organism: Homo sapiens
Source: Gene Ontology annotations
Aspect: molecular function
Evidence codes: ISS sequence or structural similarity

Genes annotated directly (1):
- TAP2 (transporter 2, ATP binding cassette subfamily B member): enables, ISS

GO term: tapasin binding
Binding to tapasin, a member of the MHC class I loading complex which bridges the TAP peptide transporter to class I molecules.
Identifier: GO:0046980
Synonyms: TAP binding protein binding
Parent terms: is a protein binding
